Gene list: Chronic Chagas' Disease
Species: Homo sapiens
Database: Harmonizome dataset DisGeNET Gene-Disease Associations
Link: https://www.disgenet.org/browser/0/1/0/C0343804
Set type: disease
Association: gene-disease associations curated from genetic association studies
Measurement: genetic association by data aggregation from genome-wide association and other genetic association studies

Genes (50):
- IFNG (interferon gamma)
- KIR3DL1 (killer cell immunoglobulin like receptor, three Ig domains and long cytoplasmic tail 1)
- CYP21A2 (cytochrome P450 family 21 subfamily A member 2)
- LGALS3 (galectin 3)
- TGFB1 (transforming growth factor beta 1)
- HP (haptoglobin)
- IL1B (interleukin 1 beta)
- CD86 (CD86 molecule)
- CCL4 (C-C motif chemokine ligand 4)
- MICA (MHC class I polypeptide-related sequence A)
- JTB (jumping translocation breakpoint)
- SLC50A1 (solute carrier family 50 member 1)
- HLA-DRB1 (major histocompatibility complex, class II, DR beta 1)
- ACAT1 (acetyl-CoA acetyltransferase 1)
- CTLA4 (cytotoxic T-lymphocyte associated protein 4)
- MMP2 (matrix metallopeptidase 2)
- TIRAP (TIR domain containing adaptor protein)
- MMP9 (matrix metallopeptidase 9)
- MASP2 (MBL associated serine protease 2)
- IL7 (interleukin 7)
- RBM45 (RNA binding motif protein 45)
- KIR2DS2 (killer cell immunoglobulin like receptor, two Ig domains and short cytoplasmic tail 2)
- TRIM21 (tripartite motif containing 21)
- SOAT1 (sterol O-acyltransferase 1)
- HLA-B (major histocompatibility complex, class I, B)
- SDC4 (syndecan 4)
- IL10 (interleukin 10)
- GEM (GTP binding protein overexpressed in skeletal muscle)
- NR1I2 (nuclear receptor subfamily 1 group I member 2)
- GAD1 (glutamate decarboxylase 1)
- TNF (tumor necrosis factor)
- KIR2DL2 (killer cell immunoglobulin like receptor, two Ig domains and long cytoplasmic tail 2)
- IL17A (interleukin 17A)
- IL18 (interleukin 18)
- KIR2DS1 (killer cell immunoglobulin like receptor, two Ig domains and short cytoplasmic tail 1)
- UCN3 (urocortin 3)
- SELP (selectin P)
- CR1 (complement C3b/C4b receptor 1 (Knops blood group))
- TLR4 (toll like receptor 4)
- CCR5 (C-C motif chemokine receptor 5)
- KIR3DL2 (killer cell immunoglobulin like receptor, three Ig domains and long cytoplasmic tail 2)
- PARP1 (poly(ADP-ribose) polymerase 1)
- NTF3 (neurotrophin 3)
- MAP6 (microtubule associated protein 6)
- CSF3 (colony stimulating factor 3)
- CFH (complement factor H)
- CD274 (CD274 molecule)
- IGF1 (insulin like growth factor 1)
- CCL3 (C-C motif chemokine ligand 3)
- FCN2 (ficolin 2)
